Organism: Saccharomyces cerevisiae S288C
Source: Alliance of Genome Resources disease annotations
Evidence codes: IEA electronic annotation

Associated genes (1):
- URA2 (bifunctional carbamoylphosphate synthetase/aspartate transcarbamylase): implicated via orthology, IEA based on CAD (Hsa)

Disease: developmental and epileptic encephalopathy 50
A developmental and epileptic encephalopathy characterized by delayed psychomotor development, early-onset seizures, severe developmental regression, and normocytic anemia that has material basis in homozygous or compound heterozygous mutation in the CAD gene on chromosome 2p23.
Identifier: DOID:0080419
Synonyms: carbohydrate deficient glycoprotein syndrome type Iz; CDG1Z; CDG-Iz; CDG syndrome type Iz; congenital disorder of glycosylation type 1Z; congenital disorder of glycosylation type Iz
Parent terms: is a early infantile epileptic encephalopathy; is a autosomal recessive disease; is a developmental and epileptic encephalopathy; is a congenital disorder of glycosylation
